Organism: Homo sapiens
Source: GenCC gene-disease validity submissions

Genes (1):
- POLG (DNA polymerase gamma, catalytic subunit): strong (autosomal recessive, PanelApp Australia) PMID:30451971

Disease: progressive external ophthalmoplegia with mitochondrial DNA deletions, autosomal recessive 1
Identifier: MONDO:0009783
